Gene list: GPX4
Organism: Homo sapiens
Source: Harmonizome dataset MSigDB Cancer Gene Co-expression Modules
Set type: co-expressed gene
Association: gene-gene associations by co-expression of genes across collections of microarray samples
Measurement: gene expression by microarray or RNA-seq
glutathione peroxidase 4. This gene encodes a member of the glutathione peroxidase protein family. Glutathione peroxidase catalyzes the reduction of hydrogen peroxide, organic hydroperoxide, and lipid peroxides by reduced glutathione and functions in the protection of cells against oxidative damage. Human plasma glutathione peroxidase has been shown to be a selenium-containing enzyme and the UGA codon is translated into a selenocysteine. The encoded protein has been identified as a moonlighting protein based on its ability to serve dual functions as a peroxidase as well as a structural protein in mature spermatozoa. Through alternative splicing and transcription initiation, rat produces proteins that localize to the nucleus, mitochondrion, and cytoplasm. In humans, alternative transcription initiation and the cleavage sites of the mitochondrial and nuclear transit peptides need to be experimentally verified. Alternative splicing results in multiple transcript variants. [provided by RefSeq, Jan 2014] (NCBI Entrez Gene Database, 2879)
Link: http://www.broadinstitute.org/gsea/msigdb/cards/MORF_GPX4

Genes (54):
- DAP (death associated protein)
- GANAB (glucosidase II alpha subunit)
- ATP6V1F (ATPase H+ transporting V1 subunit F)
- BCAP31 (B cell receptor associated protein 31)
- ARF5 (ARF GTPase 5)
- PDAP1 (PDGFA associated protein 1)
- CYC1 (cytochrome c1)
- AP2S1 (adaptor related protein complex 2 subunit sigma 1)
- CLTA (clathrin light chain A)
- RHEB (Ras homolog, mTORC1 binding)
- DDOST (dolichyl-diphosphooligosaccharide--protein glycosyltransferase non-catalytic subunit)
- TRAPPC3 (trafficking protein particle complex subunit 3)
- COPE (coat protein complex I subunit epsilon)
- RAC1 (Rac family small GTPase 1)
- KDELR1 (KDEL endoplasmic reticulum protein retention receptor 1)
- PPP2R1A (protein phosphatase 2 scaffold subunit Aalpha)
- PSMD8 (proteasome 26S subunit, non-ATPase 8)
- UBA1 (ubiquitin like modifier activating enzyme 1)
- AP2M1 (adaptor related protein complex 2 subunit mu 1)
- GLB1 (galactosidase beta 1)
- TECR (trans-2,3-enoyl-CoA reductase)
- CSNK2B (casein kinase 2 beta)
- CANX (calnexin)
- DRG1 (developmentally regulated GTP binding protein 1)
- EEF1D (eukaryotic translation elongation factor 1 delta)
- ATP5MF (ATP synthase membrane subunit f)
- NDUFV1 (NADH:ubiquinone oxidoreductase core subunit V1)
- PPP1R7 (protein phosphatase 1 regulatory subunit 7)
- BANF1 (barrier to autointegration nuclear assembly factor 1)
- GPAA1 (glycosylphosphatidylinositol anchor attachment 1)
- JTB (jumping translocation breakpoint)
- MAP2K2 (mitogen-activated protein kinase kinase 2)
- TMBIM6 (transmembrane BAX inhibitor motif containing 6)
- PSMB2 (proteasome 20S subunit beta 2)
- COX6A1 (cytochrome c oxidase subunit 6A1)
- TMEM147 (transmembrane protein 147)
- ATP6AP1 (ATPase H+ transporting accessory protein 1)
- BBLN (bublin coiled coil protein)
- GNB2 (G protein subunit beta 2)
- RALY (RALY heterogeneous nuclear ribonucleoprotein)
- WBP2 (WW domain binding protein 2)
- SSR2 (signal sequence receptor subunit 2)
- GPX4 (glutathione peroxidase 4)
- PSMB4 (proteasome 20S subunit beta 4)
- MYL12B (myosin light chain 12B)
- COX6B1 (cytochrome c oxidase subunit 6B1)
- COX8A (cytochrome c oxidase subunit 8A)
- COPS5 (COP9 signalosome subunit 5)
- TMED9 (transmembrane p24 trafficking protein 9)
- RER1 (retention in endoplasmic reticulum sorting receptor 1)
- FASTK (Fas activated serine/threonine kinase)
- ATP6V0C (ATPase H+ transporting V0 subunit c)
- SRP9 (signal recognition particle 9)
- SSR4 (signal sequence receptor subunit 4)
